Organism: Danio rerio
Source: FishEnrichr library GO Biological Process 2018
Set type: genes annotated to a Gene Ontology biological process

Genes (12):
- crcp (CGRP receptor component)
- polr3h (polymerase (RNA) III (DNA directed) polypeptide H)
- taf2 (TAF2 RNA polymerase II, TATA box binding protein (TBP)-associated factor)
- dmtf1 (cyclin D binding myb like transcription factor 1)
- tbp (TATA box binding protein)
- polr2d (RNA polymerase II subunit D)
- med30 (mediator complex subunit 30)
- polr2i (RNA polymerase II subunit I)
- zgc:114119 (zgc:114119)
- polr2g (RNA polymerase II subunit G)
- gtf2e2 (general transcription factor IIE subunit 2)
- tbpl2 (TATA box binding protein like 2)

Gene set: DNA-templated transcription, initiation (GO:0006352)
